Tet (Ten-Eleven Translocation (TET) family protein)
Drosophila melanogaster, TFLink, small- and large-scale evidence

Targets (183):
CG9932, srp, Hsp70Ba, CG18135-RA, Exn, Vha55, syndapin, tacc, spri, Treh, GstS1, msi-RB, CG4733, Mnt, skd, numb, ci, Svil, ph-p, Rnf11, rdx, Vha16-1, CG42676, unc-5, fz,
Tsp66E, CG11955, E2f1, elB, CG12290, Tlk, apt-RB, kek1-RA, CG6329, wit, Traf4, Got2, Gpdh1, kay, yuri, Eip74EF, tlk-RC, Tet, CG9003, heph, kek1, pk, tara, Polr1D, E(spl)m3-HLH,
rib, brk, jim, CG4199, CG11352-RD, bab2, Syp, CG2003, lola, CG10365, CG18135-RD, RpS19b, Rac2, shn-RC, CG16936-RA, Atpalpha, shot, E(spl)mbeta-HLH, CG12828-RA, CG13800-RA, CG12828, Zip102B, lbe, nrv1, ph-d-RB,
Sfp26Ad, blow, dati, Cad86C, grp, spz, Rtnl1-RD, CG31522, Arf6, Reg-5, by, CG14053-RA, CG33232-RA, CG30089, 18w-RA, CG3349, fd102C, CG1146, ps, pnt, Eip75B, Got2-RA, Ten-m, CG13506, ph-d,
Mob2, JYalpha, BcDNA.GH05095, l(3)neo38, Or88a, apt, Mct1, tacc-RA, shn, daw, CG17838-RE, trh, dsx, Gem4b, Rgk1, tou, Snx3, sv, CG12402, CG32782-RC, blow-RA, msi, GEFmeso, CG12768, Ntan1,
vri, Prx6c, Mrp4, CG31522-RD, CG17838-RF, ap, br, tacc-RE, GstE12, 18w, aop, CG13893, mfr, CG17544, bbg-RC, CG18135, CG6424, Pdp1, ush, Wdr62, Kdm2, Pde8, ptc, Sesn, aralar1,
CG31038, Rtnl1, CG31038-RC, for, Mes2, CG11049-RE, Fatp3, CG8155, CG3097, ps-RK, tkv-RA, Glyp, trol, mt:ND5, Hexo2, Vha100-2, Poxm, ttk, CG14053, cno, CG32306-RD, chic, tkv, CG18135-RC, tkv-RC,
bbg, dve, CG13917, blow-RB, caup, CG17834, Ptx1, rho
